Organism: Rattus norvegicus
Source: miEAA, GO Annotations indirect mature

microRNAs (9):
- rno-miR-216a-5p
- rno-miR-144-3p
- rno-miR-26a-5p
- rno-miR-26b-5p
- rno-miR-212-3p
- rno-miR-21-5p
- rno-miR-351-5p
- rno-miR-132-3p
- rno-miR-21-3p

microRNA set: protein tyrosine/serine/threonine phosphatase activity (GO:0008138)
